CHAMP1 (chromosome alignment maintaining phosphoprotein 1)
Homo sapiens, ChEA3 tissue library, muscle

Content: genes co-expressed with the factor in samples of this tissue

Co-expressed genes (300):
GNB1, GORASP2, RAC1, SF3B4, DDX42, GNA12, HNRNPUL1, ARHGDIA, TMEM214, ANP32B, ARF3, U2AF2, PABPC1, RAB5C, GAR1, HNRNPAB, ZYX, SH3GL1, PTBP1, PIAS3, UBE2I, AP2B1, PROSER1, POLR2A, TATDN2,
LASP1, WASF2, SEC63, STAU1, RAB35, HNRNPD, KDELR1, PTMS, WIZ, USB1, HNRNPUL2, LARP1, TAF15, SPRED2, EDC3, PFN1, ZBTB9, VAV2, HNRNPA0, UBAP2L, PCGF2, KHSRP, PNMA1, PITPNA, PSME3,
FKBP1A, ARHGAP23, PRXL2B, FN3KRP, UTP3, GATAD2A, ACTR2, RAB1A, CANT1, FUBP3, CSK, KLF16, ACTN4, BET1L, E2F3, SMPD4, SYDE1, DVL3, PRPF19, SMARCD1, NDST1, ACTB, NACC1, MAGED1, ANKRD52,
CNOT3, UBP1, SPINDOC, PRKCSH, HNRNPM, YWHAB, RAVER1, SKI, SMARCB1, GNB2, CSNK2A2, PRKCD, TFG, YKT6, ARHGAP39, NUS1, CAPZB, ATF6B, GPR107, CDC42EP1, KHDRBS1, UBE2Z, ELAVL1, POM121C, TPD52L2,
RAB14, CTC-281F24.5, BAX, MARVELD1, CAPNS1, SCAMP2, MLF2, RNF26, ATXN10, ZC3H7A, C11orf24, SLC38A12, SERTAD2, ARCN1, CFAP184, DAP, ZNF384, CCDC137, ZC3H7B, EIF2AK1, KCTD10, FGD1, ABL1, YWHAH, SLC7A1,
ATN1, NDOR1, PGRMC2, MED15, NLGN2, CREB3L2, CHTF8, PRELID1, NSMF, SPMIP4, SRC, MYD88, HNRNPUL2-BSCL2, GNAI2, RP11-989E6.13, CLIP3, TUBB, HNRNPH3, SIGMAR1, PPRC1, DEGS1, FAM171A1, SNAPC2, USP14, POM121,
ASIC1, MSTO1, PITPNB, BYSL, NCOA5, ACTN1, ATXN2L, HNRNPA3, DCLRE1B, SLC35C1, ZNF618, BOK, LRRC42, MED1, ZDHHC18, SCAMP4, C17orf100, CSNK1D, GANAB, SMG7, SCAF4, SEC16A, UBE2Q1, ANKS6, UBE2J1,
MAPK7, MEN1, SHC1, MED22, ZDHHC8, SLC25A22, RP11-1166P10.1, SF3A1, SRSF2, RELA, SH3BP4, NT5DC2, SEPTIN9, TCF3, STX5, AIDA, PAK2, PTPN12, ATAT1, CENPO, TYMS, GRINA, BRPF3, SLC35A2, NRSN2,
TFE3, SF1, TRIP4, P4HB, SF3B2, TGOLN2, TNPO2, TTYH3, ALG1L6P, PXDN, RIC8A, NRM, DHX33, COTL1, CFL1, KIF3C, TRAF4, PDIA3, MRFAP1, TRIM44, ARL2BP, SF3A2, H2AX, PPP1R18, ELK3,
PARVA, SZRD1, FAM168B, SSBP3, SAMD4B, TSLIG3B, YWHAZ, SLC9A1, CYB5R3, WDR1, TRAPPC1, POLDIP3, RFXAP, CNN2, ZNF275, IGF2BP2, FUS, CDR2L, AP2M1, HIRA, NCSTN, PEA15, GLI2, TMEM184B, GAS2L1,
SAP130, TRIP6, SYNCRIP, FOXO3B, YWHAQ, KDELR2, ELOVL5, RUSF1, MYADM, RP4-740C4.5, TGFB1I1, LRRC59, APEX1, ATXN7L3, ZNF469, SIRT6, REEP4, CEP170B, MLLT1, BCL9L, PABPC1L, SHKBP1, HMGXB4, SUFU, TOR1A,
H2BC20P, SRP72, TEX14BP, SRM, ZNF513, PLEKHG2, ALG1L13P, PRPF38B, DCTD, TLCD3A, ACIN1, XPO6, PRRC2A, ERF, EXT1, ZSCAN12P1, EHD1, FSCN1, FYN, KIRREL1, PCNX3, RAI14, TRIM26, TARDBP, DBN1
